Organism: Homo sapiens
Source: ChEA3 tissue library, endocrine glands
Content: genes co-expressed with the factor in samples of this tissue

Co-expressed genes (300):
CNTN5, SLC25A33, NUCKS1P1, DUSP16, OTX2, SLC18B1, RBM46, MAGEH1, TRIM60P13, KRT18P46, RP1-321E8.5, CCL3L1, RP11-292B8.2, CTD-2132H18.5, OR2R1P, AC005255.5, TPTE2P3, RP11-726G23.12, SEPTIN10P1, STRA8, ZSCAN5B, TEX14, SLC25A14P1, KRT16P3, KRT18P25,
ST13P2, KRT18P16, APOOP5, TLK2P1, KRT18P65, AC092718.1, ATF4P3, WHR1B, AK4P6, GCKR, KRT18P38, MEIOB, HMGB1P21, MTND5P13, EZHIP, KRT18P55, RP11-50D9.1, ZC2HC1B, ZNF723, FRG1GP, FABP5P11, SPINK2, KLF17, RP11-1396O13.2, TCEAL5,
CCL3, ACY3, RP11-123C21.2, KHDC3L, CH507-42P11.8, RP11-458F8.3, CLPS, LARS2, ST13P18, CDHR2, RPL21P10, CCDC121, THAP8, RP11-346D6.4, UTF1, RPL21P119, RPL17P44, NOP16, MXRA5Y, ABHD10, AC138645.2, CYCSP45, P2RX3, FDX1P1, IRX5,
XAGE5, RPL31P61, ZSCAN4, SPANXN1, RP11-67P15.1, THAP11, PSMC1P11, CTH, COX7A2L, GAPDHP32, MTND4P6, DNAH12, NDST4, BIK, TMEM17, CTNNA2, REC8, RP11-188I24.1, ACADM, ATP6V0A4, ZNF735, PSMA8, AC073900.4, CLEC14A, ENO1P1,
RP11-365F18.3, CEP63, SMARCAL1, SPATA3, RP11-543P15.1, GRB14, MANEAL, NECAB1, LGALS14, RP11-312J18.5, RPL12P13, TAF12, CLDN18, SEC11B, FAM193A, PAGR1, GRIN3B, MAFF, AC016712.2, NDE1P2, TMEM237, DAZL, DNAJB5P1, IL1RAPL1, OSBPL5,
RPL7AP64, KLHL32, HSPE1P20, ANP32BP1, RP3-403A15.1, SHLD2P3, GDF2, NKAIN3, ADAM5, CPM, EXOC1, AC006116.27, CPEB3, PKD2L2, SLC30A10, TEX11, GALC, NUDT18, WASH7P, HMGCR, S100PBP, TUBB8, RGR, UPF3B, OR6K1P,
C19orf38, RP11-270M14.1, RNF168, SIM2, APTX, VN1R1, DAW1, LEPROTL1, RHEBL1, GTF2H3, RP11-462H3.2, BLOC1S1, GNRHR, ADGRD2, MBL2, ZMYND10, AS3MT, RPS24P8, B3GAT2, RNF7, NR4A2, SLC19A4P, STMP1, SPDL1, NFATC2IP,
RP11-446H18.1, AC007395.4, KCNG4, SLC35B4, RPL34P1, MUC21, ERVFRD-1, HMGB1P5, DPPA3, VSX2, IGHV1-68, ANKRD18CP, SERPINA12, SHLD2P1, ZBED3, GDPGP1, CFHR2, FUT6, TEKT3, FCRL1, HSPE1-MOB4, RP11-96J19.1, SLC22A7, FDX1, DENND10P1,
RP5-1056L3.3, VRK3, WIPF3, OSBPL6, IGF2, YPEL1, FOSB, GPAT2, RP11-77H9.1, PDCD4, RP11-503N18.5, CEP19, USP49, MLF1, SENP5, ZNF660, MORN3, CIMIP2A, RP11-484L7.1, MTCO1P14, PCYT1B, RPSAP48, GPR21, ZNG1E, GPR149,
SLC2A2, PHACTR1, PLEKHD1, RPL23AP15, SERPINA7, AGR3, DPPA4, RPAP3, ITPRIPL1, CTD-2651B20.5, AGPAT5, RP5-891H21.5, HLA-DRB8, TADA2A, SLC6A5, SKP2, SNAP91, RIMKLA, ZNF439, USP9YP3, BTN2A3P, SV2C, HNF4A, BMP2, CACNA1D,
UBE2N, HOXC6, AC079834.1, ATP8B3, GPM6A, FFAR1, AFP, FOXJ1, FOXO4, ZKSCAN1, PTP4A1, RP11-566K19.12, SLC25A45, SCGB2A2, RP5-994D16.11, RP11-815D16.1, NLRP14, HIC2, ARHGAP42P5, FOXF1, KARS1P2, ST8SIA1, LIN52, PLD5, H2BC1,
SERPINA4, HS3ST1, SCYL3, CCL3L3, ZNF708, AKR1B1P2, CEP164, AVPI1, BTBD7P1, MACC1, COX6C, EFNA5, GSTA2, RP11-405L18.4, NCALD, FGF9, AC073055.2, NPM1P40, RP1-273G13.1, LDLR, RNF113B, GC, MLANA, CYP3A7, AKAP5

Transcription factor: NR4A3 (nuclear receptor subfamily 4 group A member 3)
